checkpoint clamp complex
Danio rerio, Gene Ontology annotations

Conserved heterotrimeric complex of PCNA-like proteins that is loaded onto DNA at sites of DNA damage.

Identifier: GO:0030896
Synonyms: CCC; Rad9-Hus1-Rad1 (9-1-1) clamp complex
Parent terms: is a nuclear protein-containing complex; part of condensed nuclear chromosome
Aspect: cellular component
Evidence codes: IBA biological aspect of ancestor; IEA electronic annotation

Genes annotated directly (2):
- rad9a (RAD9 checkpoint clamp component A): part of, IEA; IBA
- rad9b (RAD9 checkpoint clamp component B): part of, IEA
